Organism: Homo sapiens
Source: ChEA3 tissue library, osteoblast
Content: genes co-expressed with the factor in samples of this tissue

Co-expressed genes (300):
CTD-2554C21.2, FMO5, RABGAP1L, EFCAB6, SMAD2, ZFP82, GTF2IP7, PATE4, RP11-646I6.3, ZNF555, RP11-749H20.3, ESCO1, MLANA, CLN5, ZNF268, ZNF568, CYP46A1, RP11-484L7.1, ZNF780A, B4GALNT2, DELEC1, BROX, FAM76A, ANKRD20A19P, ZNF549,
EFCAB3, KCNV1, ZNF471, FBXO15, ZNF562, CAPS2, ZNF765, ERVW-1, TPRXL, TOGARAM1, TRAF3IP3, FAM47E, AC093642.5, ALG11, CECR7, ZNF611, PURA, TMC2, ZNF652, SERPINA10, QTMAN, TRAPPC3L, FCRL5, ZNF813, POU5F2,
ZNF717, ADAM32, ARHGAP15, EYS, AC002429.5, ZNF527, GPATCH2, TBC1D32, VNN3P, SRD5A1, ANKRD44, GPR83, RP11-455G16.1, CC2D2B, LECT2, SLC60A2, IGFL4, ZNF440, PTPRC, CTD-2311M21.2, CFAP69, DNM1P51, EFCAB12, ANKRD36BP2, SLC38A6,
RP11-484L7.2, CCDC169, ADAM28, FGF13, STK31, BAZ2B, DIPK2B, AC011242.5, RP11-9J18.1, ZNF844, DDHD1, PDE12, ZNF426, ASPA, KTN1, ZNF670-ZNF695, PIAS2, AC008072.1, FAM227B, OSBPL8, ZBP1, SLC24A2, FCRL1, AP3B2, ZFP30,
TAC4, ASB4, ACSM2A, HSPE1P26, AL354822.1, ANKUB1, ZNF429, ZNF708, LYST, CCDC171, DSEL, AGO3, ZNF570, ACSBG1, CIAO2AP1, UNC13C, PRDM14, ATP6V1A, H2BC18, DNAH7, METTL25, SLC1A6, MYORG, SULT1C5P, APC,
ZNF431, ZNF571, ACAP2, RP11-386I23.1, RP11-124L9.2, ABCB5, ZNF264, ZNF225, DMXL2, TMEM236, TEX9, PRSS23, MRPS21P7, SGK3, ZNF490, ACADSB, NDUFB9P1, LHFPL5, VPS13C, LRIG2, POTEC, MCCD1, ADH4, POFUT3, ZBTB41,
SENP5, KANSL1L, HMGB1P23, C4BPB, HYDIN, PFKFB2, INSL6, ELOA3P, FYB2, TIGD1, HAPSTR1, CCDC30, ABRAXAS1, CD6, VCPIP1, YBX1P7, GDAP2, ABO, UBE2D3P3, CTD-2179L22.1, IQCF3, TDRD3, CCDC83, LPIN1, RP11-296O14.2,
MEGF11, NRDE2, MCM9, BRWD1, PPIL6, DMXL1, USH2A, ZNF284, GAN, ITK, ANKRD36C, PGBD2, FBXL13, CSMD3, ADGB, KIAA0825, BTBD9, TECRL, ODF2L, CCL16, LCLAT1, RP11-470B22.1, SEC14L5, RP3-399J4.4, ZNF525,
EML6, DIP2C-AS1, RP11-301G23.1, DYNC2H1, C10orf53, MIB1, CHP2, RP11-226E21.4, ZNF442, H2BC15, SFT2D2, SUCLG2P4, ZNF790, CTCFL, ZNF808, NOTCH2NLA, ACSM3, RP11-467I20.4, PDP1, INTS6, TRPM7, DENND2C, TCEANC, DNAJC19P6, AFG1L,
ZDHHC15, RP11-1023L17.2, TTC34, RP11-384L8.2, RP11-453N18.1, USP8, WFDC11, AACSP1, MAPK9, RP11-72B4.2, ZBTB20, RPS4XP5, LRRC58, COX18, TEX35, PREX2, HTN1, APOL4, AC000367.1, AKR1B15, CDCA4P4, TTC16, ZBED6, GRAMD4P7, GOLGA2P5,
NXNL2, ATM, CPLANE1, PLEKHA3, MACROD2, RP11-320P11.1, TMPRSS2, SHPRH, HIPK3, TIMM9P2, RP1-37M3.8, ZNF252P, SLC25A39P1, ERVFRD-1, AL138479.3, ARIH1, AC019070.1, ZNF345, ZNF430, ZNF660, PALS2, RP11-974F13.5, ECT2L, B3GAT1, RAP2A,
MPV17L, ZNF233, INSIG1, DST, PNPT1P1, KCND2, DDX50P1, STXBP4, DNAJC13, ZBTB37, RPL18P10, GCSAML, PDSS1P1, ZSCAN20, RP11-98J23.1, HERC1, ICA1L, VTI1A, ZNF385C, SKIC3, RP11-252A24.2, FBXL4, PPEF2, RP11-182I10.2, PHF3

Transcription factor: ZNF20 (zinc finger protein 20)
